Organism: Canis lupus familiaris
Source: Gene Ontology annotations
Aspect: molecular function
Evidence codes: IBA biological aspect of ancestor; IEA electronic annotation

Genes annotated directly (1):
- LOC478649 (5-hydroxytryptamine receptor 3C-like): enables, IBA

Genes annotated directly: enables, IBA; IEA (5):
- LOC488101 (5-hydroxytryptamine receptor 3C-like)
- HTR3A (5-hydroxytryptamine receptor 3A)
- HTR3C (5-hydroxytryptamine receptor 3C)
- HTR3B (5-hydroxytryptamine receptor 3B)
- HTR3E

GO term: serotonin-gated monoatomic cation channel activity
Enables the transmembrane transfer of a cation by a channel that opens when serotonin has been bound by the channel complex or one of its constituent parts.
Identifier: GO:0022850
Synonyms: serotonin-activated cation-selective channel activity; serotonin-gated monoatomic cation-selective channel activity
Parent terms: is a transmitter-gated monoatomic ion channel activity; is a ligand-gated monoatomic cation channel activity; is a serotonin receptor activity
